intermediate uveitis
Danio rerio, Alliance of Genome Resources disease annotations

Inflammation of the pars plana, ciliary body, and adjacent structures.

Identifier: DOID:12732
Synonyms: chronic cyclitis; peripheral uveoretinitis
Parent terms: is a uveitis
Evidence codes: IEA electronic annotation

Associated genes (5):
- tnfb (tumor necrosis factor b (TNF superfamily, member 2)): implicated via orthology, IEA based on TNF (Hsa)
- ccr2 (C-C motif chemokine receptor 2): implicated via orthology, IEA based on CCR2 (Hsa)
- ccr11.1 (chemokine (C-C motif) receptor 11.1): implicated via orthology, IEA based on CCR2 (Hsa)
- tnfa (tumor necrosis factor a (TNF superfamily, member 2)): implicated via orthology, IEA based on TNF (Hsa)
- il10 (interleukin 10): marker via orthology, IEA based on IL10 (Hsa)
